Gene set: mitotic spindle assembly checkpoint (GO:0007094)
Species: Danio rerio
Database: FishEnrichr library GO Biological Process 2018
Set type: genes annotated to a Gene Ontology biological process

Genes (11):
- bub1 (BUB1 mitotic checkpoint serine/threonine kinase)
- bub1ba (BUB1 mitotic checkpoint serine/threonine kinase Ba)
- bub1bb (BUB1 mitotic checkpoint serine/threonine kinase Bb)
- bub3 (BUB3 mitotic checkpoint protein)
- klhl22 (kelch like family member 22)
- mad1l1 (mitotic arrest deficient 1 like 1)
- tpra (translocated promoter region a, nuclear basket protein)
- tprb (translocated promoter region b, nuclear basket protein)
- znf207a (zinc finger protein 207, a)
- znf207b (zinc finger protein 207, b)
- zw10 (zw10 kinetochore protein)
